Phenotype: resistance to chemicals: decreased (bleomycin)
Species: Saccharomyces cerevisiae S288C
Database: Saccharomyces Genome Database phenotype annotations
Parent terms: is a resistance to chemicals: decreased

Genes whose perturbation gives this phenotype (441):
- ABP1: null, systematic mutation set PMID:21179023
- ADY4: overexpression, systematic mutation set PMID:27551064
- AFT1 (DNA-binding transcription factor AFT1): overexpression, systematic mutation set PMID:27551064
- AFT2: overexpression, systematic mutation set PMID:27551064
- AGE2: null, systematic mutation set PMID:21179023
- AIM10 (putative proline--tRNA ligase AIM10): null, homozygous diploid, competitive growth PMID:16738548
- AIM3: null, systematic mutation set PMID:21179023
- AIR1: null, systematic mutation set PMID:21179023
- AIR2: null, systematic mutation set PMID:21179023
- ALG5: null, systematic mutation set PMID:21179023
- APL2: null, homozygous diploid, competitive growth PMID:16738548
- APL5: null, homozygous diploid, competitive growth PMID:16738548; null, systematic mutation set PMID:21179023
- APL6: null, homozygous diploid, competitive growth PMID:16738548
- APM1: null, homozygous diploid, competitive growth PMID:16738548
- APM3: null, homozygous diploid, competitive growth PMID:16738548
- APM4: null, systematic mutation set PMID:21179023
- APS3: null, homozygous diploid, competitive growth PMID:16738548
- ARF1: null, homozygous diploid, competitive growth PMID:16738548; null, systematic mutation set PMID:21179023
- ARL1: null, homozygous diploid, competitive growth PMID:16738548; null, systematic mutation set PMID:21179023
- ARL3: null, homozygous diploid, competitive growth PMID:16738548; null, systematic mutation set PMID:21179023
- ARP1: null, systematic mutation set PMID:21179023
- ARV1: null, systematic mutation set PMID:21179023
- ASE1: null, systematic mutation set PMID:21179023
- ASF1: null, classical genetics PMID:16143623
- BCK2: null, systematic mutation set PMID:21179023
- BDF2: null, systematic mutation set PMID:21179023
- BEM2: null, systematic mutation set PMID:21179023
- BEM3: null, systematic mutation set PMID:21179023
- BLM10: null, systematic mutation set PMID:21179023
- BMH1: null, systematic mutation set PMID:21179023
- BMH2: null, systematic mutation set PMID:21179023
- BRE1: null, systematic mutation set PMID:21179023
- BRE5 (Bre5p): null, systematic mutation set PMID:21179023
- BRO1: null, homozygous diploid, competitive growth PMID:16738548
- BUB2: null, systematic mutation set PMID:21179023
- BUB3: null, systematic mutation set PMID:21179023
- BUD3: null, systematic mutation set PMID:21179023
- BUD8: null, systematic mutation set PMID:21179023
- CAC2: null, classical genetics PMID:16143623
- CAF120: null, systematic mutation set PMID:21179023
- CAJ1: null, systematic mutation set PMID:21179023
- CAT8: overexpression, systematic mutation set PMID:27551064
- CAX4: null, classical genetics PMID:23586741
- CCZ1: null, homozygous diploid, competitive growth PMID:16738548; null, systematic mutation set PMID:21179023
- CDC20: overexpression, systematic mutation set PMID:27551064
- CDC5 (polo kinase CDC5): overexpression, systematic mutation set PMID:27551064
- CDC50: null, homozygous diploid, competitive growth PMID:16738548
- CDC53: overexpression, systematic mutation set PMID:27551064
- CGR1: null, systematic mutation set PMID:21179023
- CHK1: null, classical genetics PMID:24498054
- CHS5: null, systematic mutation set PMID:21179023
- CIN4: null, systematic mutation set PMID:21179023
- CKA1 (casein kinase 2 catalytic subunit CKA1): null, systematic mutation set PMID:21179023
- CKA2: null, systematic mutation set PMID:21179023
- CLB4: null, systematic mutation set PMID:21179023
- CLB5 (B-type cyclin CLB5): null, systematic mutation set PMID:21179023
- CLN3: null, systematic mutation set PMID:21179023
- CNM67: null, classical genetics PMID:23586741
- COG5: null, homozygous diploid, competitive growth PMID:16738548; null, systematic mutation set PMID:21179023
- COG8: null, systematic mutation set PMID:21179023
- CPR1: null, systematic mutation set PMID:21179023
- CPR5: null, systematic mutation set PMID:21179023
- CRM1: overexpression, systematic mutation set PMID:27551064
- CSA1: null, systematic mutation set PMID:21179023
- CSE2: null, systematic mutation set PMID:21179023
- CSF1: null, systematic mutation set PMID:21179023
- CSM3: null, systematic mutation set PMID:21179023
- CSR2: null, systematic mutation set PMID:21179023
- CTF18: null, systematic mutation set PMID:21179023
- CTF4: null, systematic mutation set PMID:21179023; null, classical genetics PMID:23586741
- CUB1: null, classical genetics
- CUE5 (ubiquitin-binding protein CUE5): null, systematic mutation set PMID:21179023
- CUR1: overexpression, systematic mutation set PMID:27551064
- CWH41: null, homozygous diploid, competitive growth PMID:16738548
- CYM1: overexpression, systematic mutation set PMID:27551064
- DAL81: null, homozygous diploid, competitive growth PMID:16738548; null, systematic mutation set PMID:21179023
- DBP3: null, systematic mutation set PMID:21179023
- DBR1 (RNA lariat debranching enzyme): null, systematic mutation set PMID:21179023
- DGK1: null, systematic mutation set PMID:21179023
- DID4: null, homozygous diploid, competitive growth PMID:16738548
- DMA1: overexpression, systematic mutation set PMID:27551064
- DNA2: overexpression, systematic mutation set PMID:27551064
- DOT6: null, systematic mutation set PMID:21179023
- DPB4: null, systematic mutation set PMID:21179023
- DST1: null, systematic mutation set PMID:21179023
- DUO1: overexpression, systematic mutation set PMID:27551064
- EAF1: null, systematic mutation set PMID:21179023
- EAF3: null, systematic mutation set PMID:21179023
- ECM21: null, systematic mutation set PMID:21179023
- ECM23: overexpression, systematic mutation set PMID:27551064
- ECM33 (Ecm33p): null, homozygous diploid, competitive growth PMID:16738548
- ECO1: conditional, classical genetics, permissive temperature (30°C) PMID:20703090
- EDE1: null, systematic mutation set PMID:21179023
- EGD1: null, classical genetics PMID:19952507
- ELM1: null, systematic mutation set PMID:21179023
- ELO2: null, systematic mutation set PMID:21179023
- ENT5: null, systematic mutation set PMID:21179023
- EOS1: null, systematic mutation set PMID:21179023
- ERD1: null, homozygous diploid, competitive growth PMID:16738548
- ERG2: null, systematic mutation set PMID:21179023
- ERG3: null, systematic mutation set PMID:21179023
- ERG4: null, homozygous diploid, competitive growth PMID:16738548
- ERG6: null, systematic mutation set PMID:21179023
- ERV14: null, systematic mutation set PMID:21179023
- ESC1: null, systematic mutation set PMID:21179023
- EST1 (Est1p): null, systematic mutation set PMID:21179023
- FOB1: overexpression, systematic mutation set PMID:27551064
- FPR1 (peptidylprolyl isomerase FPR1): null, systematic mutation set PMID:21179023
- FRE3 (ferric-chelate reductase): overexpression, systematic mutation set PMID:27551064
- FUM1: null, homozygous diploid, competitive growth PMID:16738548
- FZO1: overexpression, systematic mutation set PMID:27551064
- GAS1: null, systematic mutation set PMID:21179023
- GBP2: null, systematic mutation set PMID:21179023
- GCS1: null, homozygous diploid, competitive growth PMID:16738548; null, systematic mutation set PMID:21179023
- GDA1: null, homozygous diploid, competitive growth PMID:16738548; null, systematic mutation set PMID:21179023
- GDS1: null, systematic mutation set PMID:21179023
- GEA2 (Arf family guanine nucleotide exchange factor GEA2): overexpression, systematic mutation set PMID:27551064
- GET1: null, systematic mutation set PMID:21179023
- GET2: null, homozygous diploid, competitive growth PMID:16738548
- GET3: null, systematic mutation set PMID:21179023
- GGA1: null, systematic mutation set PMID:21179023
- GGA2: null, homozygous diploid, competitive growth PMID:16738548
- GIP4 (protein phosphatase regulator GIP4): overexpression, systematic mutation set PMID:27551064
- GIS1: null, systematic mutation set PMID:21179023
- GLC7: overexpression, systematic mutation set PMID:27551064
- GOS1: null, systematic mutation set PMID:21179023
- GTR1: null, systematic mutation set PMID:21179023
- GUP1: null, systematic mutation set PMID:21179023
- GYP1: null, systematic mutation set PMID:21179023
- HAL5: null, homozygous diploid, competitive growth PMID:16738548; null, systematic mutation set PMID:21179023
- HAT1: null, systematic mutation set PMID:21179023
- HBT1: null, systematic mutation set PMID:21179023
- HCM1: null, systematic mutation set PMID:21179023
- HEH2: overexpression, systematic mutation set PMID:27551064
- HEM14: overexpression, systematic mutation set PMID:27551064
- HHF1: null, systematic mutation set PMID:21179023
- HHO1 (histone H1): null, systematic mutation set PMID:21179023
- HIR1: null, systematic mutation set PMID:21179023
- HIR2: null, systematic mutation set PMID:21179023
- HIR3 (Hir3p): null, systematic mutation set PMID:21179023
- HLJ1: null, systematic mutation set PMID:21179023
- HMT1: null, systematic mutation set PMID:21179023
- HOC1: null, systematic mutation set PMID:21179023
- HOG1: null, systematic mutation set PMID:21179023
- HOS4: null, systematic mutation set PMID:21179023
- HRD1: null, systematic mutation set PMID:21179023
- HSE1: null, systematic mutation set PMID:21179023
- HST3 (NAD-dependent histone deacetylase HST3): null, systematic mutation set PMID:21179023
- HST4: overexpression, systematic mutation set PMID:27551064
- HUR1: null, classical genetics, Δhur1-A is deletion of portion of HUR1 that does not overlap with PMR1. PMID:28987344
- HXK1: null, systematic mutation set PMID:21179023
- ICE2: null, systematic mutation set PMID:21179023
- IDP1: null, homozygous diploid, competitive growth PMID:16738548
- IES2: null, systematic mutation set PMID:21179023
- IES4: null, systematic mutation set PMID:21179023
- IGO2: overexpression, systematic mutation set PMID:27551064
- IMP21: null, classical genetics PMID:8628275; null, homozygous diploid, competitive growth PMID:16738548
- INO4: null, systematic mutation set PMID:21179023
- INP52: null, systematic mutation set PMID:21179023
- INP53: null, homozygous diploid, competitive growth PMID:16738548; null, systematic mutation set PMID:21179023
- INP54 (phosphoinositide 5-phosphatase INP54): null, systematic mutation set PMID:21179023
- IOC2: null, systematic mutation set PMID:21179023
- IOC3: null, systematic mutation set PMID:21179023
- IRA2: null, homozygous diploid, competitive growth PMID:16738548
- IRS4: null, systematic mutation set PMID:21179023
- ISC1: null, systematic mutation set PMID:21179023
- ISW1: null, systematic mutation set PMID:21179023
- KAP95: overexpression, systematic mutation set PMID:27551064
- KAR9: overexpression, systematic mutation set PMID:27551064
- KEX2: null, systematic mutation set PMID:21179023
- KNS1: null, systematic mutation set PMID:21179023
- LAP3: null, classical genetics PMID:8463237
- LAS21: null, homozygous diploid, competitive growth PMID:16738548; null, systematic mutation set PMID:21179023
- LCB4: null, systematic mutation set PMID:21179023
- LDB7 (Ldb7p): null, homozygous diploid, competitive growth PMID:16738548
- LEO1 (Paf1-complex subunit LEO1): null, systematic mutation set PMID:21179023
- LGE1: null, systematic mutation set PMID:21179023
- LIF1: null, systematic mutation set PMID:21179023
- LRS4: null, systematic mutation set PMID:21179023
- MAK3: null, systematic mutation set PMID:21179023
- MCM21: null, systematic mutation set PMID:21179023
- MDM20: null, classical genetics PMID:12783868
- MED1: null, systematic mutation set PMID:21179023
- MEH1 (Meh1p): null, systematic mutation set PMID:21179023
- MGA2: null, systematic mutation set PMID:21179023
- MID1: null, systematic mutation set PMID:21179023
- MIF2: overexpression, systematic mutation set PMID:27551064
- MKK1: null, systematic mutation set PMID:21179023
- MKS1: overexpression, systematic mutation set PMID:27551064
- MLP1: null, systematic mutation set PMID:21179023
- MLP2: null, systematic mutation set PMID:21179023
- MMR1: null, systematic mutation set PMID:21179023
- MMS2: null, systematic mutation set PMID:21179023
- MNN10 (alpha-1,6-mannosyltransferase): null, systematic mutation set PMID:21179023
- MNN2: null, homozygous diploid, competitive growth PMID:16738548
- MON1 (guanine nucleotide exchange factor MON1): null, homozygous diploid, competitive growth PMID:16738548
- MON2: null, systematic mutation set PMID:21179023
- MPH1: overexpression, systematic mutation set PMID:27551064
- MRC1: null, systematic mutation set PMID:21179023
- MRE11: null, systematic mutation set PMID:21179023; null, classical genetics PMID:23586741
- MRPL32: null, homozygous diploid, competitive growth PMID:16738548
- MRS6: overexpression, systematic mutation set PMID:27551064
- MSC1: null, systematic mutation set PMID:21179023
- MSC3: null, systematic mutation set PMID:21179023
- MSH4: null, systematic mutation set PMID:21179023
- MSH6 (mismatch repair ATPase MSH6): null, systematic mutation set PMID:21179023
- MSN5 (karyopherin MSN5): null, systematic mutation set PMID:21179023
- MTC4: null, systematic mutation set PMID:21179023
- MTR10: overexpression, systematic mutation set PMID:27551064
- MUD2: null, systematic mutation set PMID:21179023
- MUM2: null, systematic mutation set PMID:21179023
- NAB3: overexpression, systematic mutation set PMID:27551064
- NAT3: reduction of function, classical genetics PMID:80746; null, classical genetics PMID:12783868
- NDT80 (transcription factor NDT80): overexpression, systematic mutation set PMID:27551064
- NHP6A: null, systematic mutation set PMID:21179023
- NHX1: null, homozygous diploid, competitive growth PMID:16738548
- NNF2: null, systematic mutation set PMID:21179023
- NPL4: null, systematic mutation set PMID:21179023
- NPT1: null, systematic mutation set PMID:21179023
- NUP120: null, classical genetics PMID:15725626
- NUP133: null, classical genetics PMID:15725626
- NUP145: overexpression, systematic mutation set PMID:27551064
- NUP188: null, systematic mutation set PMID:21179023
- NUP42: null, systematic mutation set PMID:21179023
- NUP84: null, classical genetics PMID:15725626
- NUR1: null, systematic mutation set PMID:21179023
- NUT1: null, systematic mutation set PMID:21179023
- OPI7: null, systematic mutation set PMID:21179023
- OST3: null, homozygous diploid, competitive growth PMID:16738548; null, systematic mutation set PMID:21179023
- OST5: null, systematic mutation set PMID:21179023
- PAC1: null, systematic mutation set PMID:21179023
- PEF1: null, homozygous diploid, competitive growth PMID:16738548
- PEP8: null, systematic mutation set PMID:21179023
- PER1: null, systematic mutation set PMID:21179023
- PEX6: null, systematic mutation set PMID:21179023
- PHD1: overexpression, systematic mutation set PMID:27551064
- PHO80: null, systematic mutation set PMID:21179023
- PHO90: null, systematic mutation set PMID:21179023
- PIF1: overexpression, systematic mutation set PMID:27551064
- PIL1: null, systematic mutation set PMID:21179023
- PIN4: null, homozygous diploid, competitive growth PMID:16738548
- PKH1: null, systematic mutation set PMID:21179023
- PKR1: null, systematic mutation set PMID:21179023
- PLP1: null, systematic mutation set PMID:21179023
- PMC1: overexpression, systematic mutation set PMID:27551064
- PMP3: null, homozygous diploid, competitive growth PMID:16738548
- PMT1: null, systematic mutation set PMID:21179023
- PPH21: null, systematic mutation set PMID:21179023
- PPH3: null, systematic mutation set PMID:21179023; null, classical genetics PMID:24498054
- PPZ1: null, systematic mutation set PMID:21179023
- PRE1: conditional, classical genetics, semi-permissive temperature (34°C) PMID:20174551
- PRE4: conditional, classical genetics, semi-permissive temperature (34°C) PMID:20174551
- PRE5: conditional, classical genetics, semi-permissive temperature (34°C) PMID:20174551
- PRE6: conditional, classical genetics, semi-permissive temperature (34°C) PMID:20174551
- PRE9: null, classical genetics
- PSH1: null, systematic mutation set PMID:21179023
- PSK2: null, systematic mutation set PMID:21179023
- PSO2: overexpression, systematic mutation set PMID:27551064
- PSY2: null, systematic mutation set PMID:21179023; null, classical genetics PMID:24498054
- PSY4: null, systematic mutation set PMID:21179023
- PTC1: null, systematic mutation set PMID:21179023
- PUP2: conditional, classical genetics, semi-permissive temperature (34°C) PMID:20174551
- RAD1: null, systematic mutation set PMID:21179023
- RAD14: null, systematic mutation set PMID:21179023
- RAD17: null, homozygous diploid PMID:17624540; null, systematic mutation set PMID:21179023
- RAD18: reduction of function, classical genetics PMID:80746
- RAD27: overexpression, systematic mutation set PMID:27551064
- RAD4 (Rad4p): null, systematic mutation set PMID:21179023
- RAD5: null, systematic mutation set PMID:21179023
- RAD50: reduction of function, classical genetics PMID:80746; null, classical genetics PMID:23586741
- RAD51: reduction of function, classical genetics PMID:80746; null, classical genetics PMID:23586741
- RAD52: reduction of function, classical genetics PMID:80746; null, classical genetics PMID:16143623; null, systematic mutation set PMID:21179023; 1 more
- RAD53 (serine/threonine/tyrosine protein kinase RAD53): reduction of function, classical genetics PMID:80746; null, classical genetics PMID:24498054
- RAD54: reduction of function, classical genetics PMID:80746; null, systematic mutation set PMID:21179023; null, classical genetics PMID:23586741
- RAD55 (putative DNA-dependent ATPase RAD55): reduction of function, classical genetics PMID:80746; null, systematic mutation set PMID:21179023; null, classical genetics PMID:23586741
- RAD57 (putative DNA-dependent ATPase RAD57): reduction of function, classical genetics PMID:80746; null, homozygous diploid, competitive growth PMID:16738548; null, systematic mutation set PMID:21179023; 1 more
- RAD59: null, homozygous diploid, competitive growth PMID:16738548
- RAD6: reduction of function, classical genetics PMID:80746; null, systematic mutation set PMID:21179023; null, classical genetics; 2 more
- RAD61: null, systematic mutation set PMID:21179023
- RAD9: reduction of function, classical genetics PMID:80746; null, classical genetics PMID:30804473
- RAV1: null, systematic mutation set PMID:21179023
- RCY1: null, homozygous diploid, competitive growth PMID:16738548
- RDH54: null, systematic mutation set PMID:21179023; overexpression, systematic mutation set PMID:27551064
- RER1: null, systematic mutation set PMID:21179023
- REV3: null, systematic mutation set PMID:21179023
- REV7: null, systematic mutation set PMID:21179023
- RGA1: null, systematic mutation set PMID:21179023
- RGP1: null, homozygous diploid, competitive growth PMID:16738548
- RIC1: null, homozygous diploid, competitive growth PMID:16738548; null, systematic mutation set PMID:21179023
- RIF1: null, systematic mutation set PMID:21179023
- RIM101: null, systematic mutation set PMID:21179023
- RIM20: null, systematic mutation set PMID:21179023
- RIM21: null, systematic mutation set PMID:21179023
- RLF2: null, classical genetics PMID:16143623
- RLM1: overexpression, systematic mutation set PMID:27551064
- ROT2: null, homozygous diploid, competitive growth PMID:16738548
- RPA34: null, systematic mutation set PMID:21179023
- RPB7: reduction of function, classical genetics PMID:10546901
- RPL19A: overexpression, systematic mutation set PMID:27551064
- RPN4: null, systematic mutation set PMID:21179023
- RPN5: conditional, classical genetics, semi-permissive temperature (32°C) PMID:20174551
- RPN6: conditional, classical genetics, semi-permissive temperature (34°C) PMID:20174551
- RPP1B: null, homozygous diploid, competitive growth PMID:16738548
- RPS8A: null, systematic mutation set PMID:21179023
- RSA3: null, systematic mutation set PMID:21179023
- RSC2: null, systematic mutation set PMID:21179023
- RTG1: null, systematic mutation set PMID:21179023
- RTG2: null, systematic mutation set PMID:21179023
- RTR1: null, systematic mutation set PMID:21179023
- RTS1: null, systematic mutation set PMID:21179023; null, classical genetics, sensitivity further increased when combined with a rad51 null PMID:31781172
- RTT101: null, systematic mutation set PMID:21179023
- RTT105: null, classical genetics PMID:30065069
- RTT106: null, systematic mutation set PMID:21179023
- RTT107: overexpression, systematic mutation set PMID:27551064
- RUD3: null, systematic mutation set PMID:21179023
- RVS167 (amphiphysin): null, systematic mutation set PMID:21179023
- RXT3: null, systematic mutation set PMID:21179023
- SAP155: null, systematic mutation set PMID:21179023
- SAP190: null, systematic mutation set PMID:21179023
- SAT4: null, homozygous diploid, competitive growth PMID:16738548
- SCD5: overexpression, systematic mutation set PMID:27551064
- SCJ1: null, systematic mutation set PMID:21179023
- SCL1: conditional, classical genetics, semi-permissive temperature (34°C) PMID:20174551
- SCS2: null, systematic mutation set PMID:21179023
- SEC66: null, systematic mutation set PMID:21179023
- SEM1: null, systematic mutation set PMID:21179023
- SGF11: null, systematic mutation set PMID:21179023
- SGS1: null, classical genetics PMID:24440721; reduction of function, classical genetics PMID:24440721
- SHE4: null, systematic mutation set PMID:21179023
- SHE9: overexpression, systematic mutation set PMID:27551064
- SIC1: null, systematic mutation set PMID:21179023
- SIR2 (NAD-dependent histone deacetylase SIR2): null, systematic mutation set PMID:21179023
- SIW14: null, systematic mutation set PMID:21179023
- SKI8: null, systematic mutation set PMID:21179023
- SKN7 (kinase-regulated stress-responsive transcription factor SKN7): null, homozygous diploid, competitive growth PMID:16738548; null, systematic mutation set PMID:21179023
- SKO1: null, systematic mutation set PMID:21179023
- SLA1: null, systematic mutation set PMID:21179023
- SLM1 (phosphatidylinositol 4,5-bisphosphate-binding protein): overexpression, systematic mutation set PMID:27551064
- SLX9: null, systematic mutation set PMID:21179023
- SNC2: null, systematic mutation set PMID:21179023
- SND3: null, systematic mutation set PMID:21179023
- SNF3: null, systematic mutation set PMID:21179023
- SNF7: null, homozygous diploid, competitive growth PMID:16738548
- SNF8: null, homozygous diploid, competitive growth PMID:16738548
- SNT1: null, systematic mutation set PMID:21179023
- SPC2: null, systematic mutation set PMID:21179023
- SPC97: overexpression, systematic mutation set PMID:27551064
- SPF1: null, homozygous diploid, competitive growth PMID:16738548
- SPT2: null, systematic mutation set PMID:21179023
- SRB2: null, systematic mutation set PMID:21179023
- SRF1: null, homozygous diploid, competitive growth PMID:16738548
- SRN2 (ESCRT-I subunit protein SRN2): null, systematic mutation set PMID:21179023
- SRO7: null, systematic mutation set PMID:21179023
- SSD1: null, systematic mutation set PMID:21179023
- STE20: null, systematic mutation set PMID:21179023
- SUR7: null, systematic mutation set PMID:21179023
- SWC3: null, systematic mutation set PMID:21179023
- SWC5: null, systematic mutation set PMID:21179023
- SWD1: null, systematic mutation set PMID:21179023
- SWI3: null, systematic mutation set PMID:21179023
- SWI4: null, systematic mutation set PMID:21179023
- SWI5: null, systematic mutation set PMID:21179023
- SWR1 (chromatin-remodeling protein SWR1): null, systematic mutation set PMID:21179023
- SXM1: overexpression, systematic mutation set PMID:27551064
- SYS1: null, homozygous diploid, competitive growth PMID:16738548; null, systematic mutation set PMID:21179023
- TBF1 (Tbf1p): overexpression, systematic mutation set PMID:27551064
- TCO89: null, systematic mutation set PMID:21179023
- TDA9: overexpression, systematic mutation set PMID:27551064
- TEF4: null, systematic mutation set PMID:21179023
- THP2: null, systematic mutation set PMID:21179023
- TIF4632: null, systematic mutation set PMID:21179023
- TLG2: null, homozygous diploid, competitive growth PMID:16738548; null, systematic mutation set PMID:21179023
- TOF2: null, systematic mutation set PMID:21179023
- TPK1: null, classical genetics, extreme sensitivity to bleomycin treatment PMID:33008596
- TPK3: null, systematic mutation set PMID:21179023
- TRF5: null, systematic mutation set PMID:21179023
- TRK1: null, homozygous diploid, competitive growth PMID:16738548
- TRM1: overexpression, systematic mutation set PMID:27551064
- TRS85: null, systematic mutation set PMID:21179023
- TSC3 (Tsc3p): null, classical genetics PMID:16510898
- TSL1: null, systematic mutation set PMID:21179023
- UBA4: null, systematic mutation set PMID:21179023
- UBC13: null, systematic mutation set PMID:21179023
- UBC5: null, systematic mutation set PMID:21179023
- UBC7: null, systematic mutation set PMID:21179023
- UBC8 (E2 ubiquitin-conjugating protein UBC8): null, systematic mutation set PMID:21179023
- UBP12: overexpression, systematic mutation set PMID:27551064
- UBP14: null, systematic mutation set PMID:21179023
- UBP3: null, homozygous diploid, competitive growth PMID:16738548; null, systematic mutation set PMID:21179023
- UBR1: null, systematic mutation set PMID:21179023
- UBR2: null, systematic mutation set PMID:21179023
- UME1: null, systematic mutation set PMID:21179023
- UMP1: null, classical genetics
- USA1: null, systematic mutation set PMID:21179023
- UTP14: overexpression, systematic mutation set PMID:27551064
- VAC14: null, systematic mutation set PMID:21179023
- VAM3: null, homozygous diploid, competitive growth PMID:16738548; null, systematic mutation set PMID:21179023
- VAM6 (Vam6p): null, homozygous diploid, competitive growth PMID:16738548
- VAM7: null, homozygous diploid, competitive growth PMID:16738548
- VID22: null, systematic mutation set PMID:21179023
- VPS13: null, homozygous diploid, competitive growth PMID:16738548; null, systematic mutation set PMID:21179023
- VPS20: null, homozygous diploid, competitive growth PMID:16738548
- VPS21: null, homozygous diploid, competitive growth PMID:16738548; null, systematic mutation set PMID:21179023
- VPS24: null, homozygous diploid, competitive growth PMID:16738548
- VPS25: null, homozygous diploid, competitive growth PMID:16738548
- VPS27: null, homozygous diploid, competitive growth PMID:16738548; null, systematic mutation set PMID:21179023
- VPS28: null, homozygous diploid, competitive growth PMID:16738548
- VPS30: null, systematic mutation set PMID:21179023
- VPS36: null, homozygous diploid, competitive growth PMID:16738548
- VPS41: null, homozygous diploid, competitive growth PMID:16738548
- VPS52: null, homozygous diploid, competitive growth PMID:16738548
- VPS53: null, systematic mutation set PMID:21179023
- VPS61: null, homozygous diploid, competitive growth PMID:16738548
- VPS63: null, homozygous diploid, competitive growth PMID:16738548
- VPS74: null, homozygous diploid, competitive growth PMID:16738548
- VPS8: null, homozygous diploid, competitive growth PMID:16738548; null, systematic mutation set PMID:21179023
- VPS9: null, homozygous diploid, competitive growth PMID:16738548; null, systematic mutation set PMID:21179023
- VRP1: null, systematic mutation set PMID:21179023
- VTS1 (Vts1p): overexpression, systematic mutation set PMID:27551064
- WHI4: null, systematic mutation set PMID:21179023
- WHI5: null, systematic mutation set PMID:21179023
- XRN1: null, systematic mutation set PMID:21179023
- YDR455C: null, homozygous diploid, competitive growth PMID:16738548
- YDR524W-C: null, classical genetics PMID:16510898
- YGL081W: null, systematic mutation set PMID:21179023
- YGR237C: null, systematic mutation set PMID:21179023
- YIL055C: overexpression, systematic mutation set PMID:27551064
- YJR087W: null, systematic mutation set PMID:21179023
- YKL096C-B: null, classical genetics PMID:16510898
- YKL136W: null, homozygous diploid, competitive growth PMID:16738548
- YKU70: null, classical genetics PMID:24498054
- YLR171W: null, homozygous diploid, competitive growth PMID:16738548
- YMD8: null, systematic mutation set PMID:21179023
- YNG1: null, classical genetics PMID:30804473
- YNG2: null, classical genetics PMID:30804473
- YPL150W: null, systematic mutation set PMID:21179023
- YPT31: null, homozygous diploid, competitive growth PMID:16738548
- YPT6: null, homozygous diploid, competitive growth PMID:16738548
- YPT7: null, homozygous diploid, competitive growth PMID:16738548
- YTA7: overexpression, systematic mutation set PMID:27551064
- ZUO1: null, classical genetics PMID:32764578
